Term: ICD10:M8
Species: Homo sapiens
Database: DISEASES (Jensen lab), knowledge channel; confidence from 1 to 5

Genes annotated directly (4):
- SAA1 (serum amyloid A1): confidence 3, AmyCo
- EXT2 (exostosin glycosyltransferase 2): confidence 5, MedlinePlus | confidence 4, UniProtKB-KW
- EXT1 (exostosin glycosyltransferase 1): confidence 5, MedlinePlus | confidence 4, UniProtKB-KW
- SAA2 (serum amyloid A2): confidence 3, AmyCo

Genes annotated directly: confidence 5, MedlinePlus (20):
- PFN1 (profilin 1)
- THBS2 (thrombospondin 2)
- TNFRSF11A (TNF receptor superfamily member 11a)
- ZNF687 (zinc finger protein 687)
- COL1A1 (collagen type I alpha 1 chain)
- MMP2 (matrix metallopeptidase 2)
- COL9A3 (collagen type IX alpha 3 chain)
- LRP5 (LDL receptor related protein 5)
- SOST (sclerostin)
- ACAN (aggrecan)
- COL11A1 (collagen type XI alpha 1 chain)
- IL1A (interleukin 1 alpha)
- MMP9 (matrix metallopeptidase 9)
- CILP (cartilage intermediate layer protein)
- ASPN (asporin)
- IGF1R (insulin like growth factor 1 receptor)
- SQSTM1 (sequestosome 1)
- COL9A2 (collagen type IX alpha 2 chain)
- CYP27B1 (cytochrome P450 family 27 subfamily B member 1)
- TNFRSF11B (TNF receptor superfamily member 11b)
